Organism: Mus musculus
Source: Gene Ontology annotations
Aspect: biological process
Evidence codes: IEA electronic annotation; IGI genetic interaction; IMP mutant phenotype

Genes annotated directly (7):
- App (amyloid beta precursor protein): acts upstream of or within, IMP (occurs in CNS neuron (sensu Vertebrata); occurs in corpus callosum) PMID:8001115
- Diaph1 (diaphanous related formin 1): acts upstream of or within, IGI with Diaph2 PMID:23890216
- Diaph2 (diaphanous related formin 2): acts upstream of or within, IGI with Diaph1 PMID:23890216
- Foxg1 (forkhead box G1): acts upstream of or within, IMP (occurs in retinal ganglion cell; occurs in neural retinal epithelium) PMID:15240555; IMP (occurs in retinal ganglion cell; occurs in optic nerve) PMID:15240555
- Robo1 (roundabout guidance receptor 1): involved in, IGI with Robo2 PMID:18986510; IEA
- Robo2 (roundabout guidance receptor 2): involved in, IGI with Robo1 PMID:18986510; IEA
- Robo3 (roundabout guidance receptor 3): involved in, IMP PMID:18986510; IEA

GO term: axon midline choice point recognition
The recognition of molecules at the central nervous system midline choice point by an axon growth cone; this choice point determines whether the growth cone will cross the midline.
Identifier: GO:0016199
Parent terms: is a axon choice point recognition
